Organism: Homo sapiens
Source: Enrichr library Rare Diseases AutoRIF Gene Lists
Set type: genes associated with a disease
Resource: https://amp.pharm.mssm.edu/geneshot/

Genes (31):
ACTN4 ANG AQP4 BRAF CD2 CD2AP CHAT CHRND CHRNE COL6A1 COLQ COQ2 CTNS DOK7 GFPT1 HP IQGAP1 LAMB2 LRP2 NPHS1 NPHS2 NSD1 PDSS2 PLCE1 PLOD1
POMC PTCH1 RAPSN RELA SHBG WT1

Set: Nevo syndrome
